Disease: auditory neuropathy and optic atrophy
Species: Danio rerio
Database: Alliance of Genome Resources disease annotations
Description: A multiple mitochondrial dysfunctions syndrome characterized by bilateral auditory neuropathy and optic atrophy that has material basis in homozygous or compound heterozygous mutation in the FDXR gene on chromosome 17q25.
Identifier: DOID:0070735
Synonyms: ANOA; AUDITORY NEUROPATHY-OPTIC ATROPHY SYNDROME; FDXR-related condition; MMDS9A; multiple mitochondrial dysfunctions syndrome 9A
Parent terms: is a autosomal recessive disease; is a multiple mitochondrial dysfunctions syndrome; is a vestibulocochlear nerve disease; is a Auditory Neuropathy; is a Hereditary Optic Atrophies
Evidence codes: IEA electronic annotation

Associated genes (1):
- fdxr (ferredoxin reductase): implicated via orthology, IEA based on FDXR (Hsa)
